Curated Gene Ontology annotations of one organism
Evidence codes: IDA direct assay; ISS sequence or structural similarity

GTPase activity (molecular function, GO:0003924)
- Q52PV9 (Tubulin alpha chain): enables, ISS

fatty acid binding (molecular function, GO:0005504)
- Q66RP5 (Fatty acid-binding protein): enables, ISS

glutathione binding (molecular function, GO:0043295)
- M1RIR6 (Glutathione S-transferase): enables, ISS

glutathione transferase activity (molecular function, GO:0004364)
- M1RIR6: enables, IDA PMID:23365207

long-chain fatty acid transmembrane transporter activity (molecular function, GO:0005324)
- Q66RP5: enables, ISS

serine-type endopeptidase activity (molecular function, GO:0004252)
- C6ZDB5 (Trypsin Tyr p 3.0101): enables, IDA PMID:19339798

cytoplasm (cellular component, GO:0005737)
- Q66RP5: located in, ISS

extracellular region (cellular component, GO:0005576)
- C6ZDB5: located in, IDA PMID:19339798

microtubule (cellular component, GO:0005874)
- Q52PV9: located in, ISS

glutathione metabolic process (biological process, GO:0006749)
- M1RIR6: involved in, IDA PMID:23365207

long-chain fatty acid transport (biological process, GO:0015909)
- Q66RP5: involved in, ISS

microtubule-based process (biological process, GO:0007017)
- Q52PV9: involved in, ISS

proteolysis (biological process, GO:0006508)
- C6ZDB5: involved in, IDA PMID:19339798

Organism: Tyrophagus putrescentiae
